Organism: Homo sapiens
Source: Probes & Drugs

Targets (4):
- HSF1 (heat shock transcription factor 1): cellular pActivity 5.3
- NOD1 (nucleotide binding oligomerization domain containing 1): biochemical pActivity 5.81
- RORC (RAR related orphan receptor C): biochemical pActivity 6.07
- TNF (tumor necrosis factor): biochemical pActivity 5.63

Compound: WAY-346034
